Organism: Homo sapiens
Source: miEAA, GO Annotations indirect mature

microRNAs (260):
hsa-miR-5001-3p, hsa-miR-16-5p, hsa-miR-377-5p, hsa-miR-371b-5p, hsa-miR-6873-3p, hsa-miR-17-3p, hsa-miR-4632-5p, hsa-miR-3667-3p, hsa-miR-658, hsa-miR-4692, hsa-miR-32-5p, hsa-miR-4496, hsa-miR-3613-3p, hsa-miR-4294, hsa-miR-524-5p, hsa-miR-6807-5p, hsa-miR-3972, hsa-let-7d-5p, hsa-miR-519d-3p, hsa-let-7a-5p, hsa-miR-4722-3p, hsa-miR-520a-5p, hsa-miR-296-3p, hsa-miR-4282, hsa-miR-514b-5p,
hsa-miR-6836-3p, hsa-miR-6499-3p, hsa-miR-149-5p, hsa-miR-1265, hsa-miR-513c-5p, hsa-miR-221-5p, hsa-miR-3064-5p, hsa-miR-5089-5p, hsa-miR-5698, hsa-miR-4537, hsa-miR-6791-3p, hsa-miR-6513-3p, hsa-miR-8055, hsa-miR-6778-3p, hsa-miR-371a-5p, hsa-miR-6733-5p, hsa-miR-548c-3p, hsa-miR-6893-5p, hsa-miR-4731-5p, hsa-miR-4708-5p, hsa-miR-17-5p, hsa-miR-6747-3p, hsa-miR-940, hsa-miR-6086, hsa-miR-7110-3p,
hsa-miR-8062, hsa-miR-4423-5p, hsa-miR-8073, hsa-miR-3167, hsa-miR-181a-5p, hsa-miR-7843-5p, hsa-miR-642a-5p, hsa-miR-520d-5p, hsa-miR-6811-5p, hsa-miR-539-5p, hsa-miR-615-3p, hsa-miR-5006-5p, hsa-miR-6802-3p, hsa-miR-3152-3p, hsa-miR-18a-3p, hsa-miR-7160-5p, hsa-miR-3130-5p, hsa-miR-3149, hsa-miR-411-5p, hsa-miR-125a-5p, hsa-miR-6817-3p, hsa-miR-6516-5p, hsa-miR-3180-5p, hsa-miR-30a-5p, hsa-miR-1295b-3p,
hsa-miR-335-5p, hsa-let-7g-5p, hsa-miR-4796-3p, hsa-miR-25-3p, hsa-miR-6840-3p, hsa-miR-3135b, hsa-miR-4698, hsa-miR-525-5p, hsa-miR-6879-5p, hsa-miR-7-5p, hsa-miR-3609, hsa-miR-6758-3p, hsa-miR-1297, hsa-miR-186-3p, hsa-miR-4710, hsa-miR-367-3p, hsa-miR-498-5p, hsa-miR-484, hsa-miR-6783-5p, hsa-miR-423-5p, hsa-miR-6506-5p, hsa-miR-4709-3p, hsa-let-7b-5p, hsa-miR-124-5p, hsa-miR-6505-5p,
hsa-miR-210-3p, hsa-miR-6739-5p, hsa-miR-4436b-3p, hsa-miR-1267, hsa-miR-26a-5p, hsa-miR-4743-3p, hsa-miR-378a-5p, hsa-miR-4779, hsa-miR-3620-3p, hsa-miR-4667-3p, hsa-miR-221-3p, hsa-miR-4794, hsa-miR-4465, hsa-miR-6864-3p, hsa-miR-502-5p, hsa-miR-5691, hsa-miR-4255, hsa-miR-192-5p, hsa-miR-143-5p, hsa-miR-30b-5p, hsa-let-7i-5p, hsa-miR-25-5p, hsa-miR-1976, hsa-miR-6868-3p, hsa-miR-665,
hsa-miR-3124-3p, hsa-miR-6805-3p, hsa-miR-20a-5p, hsa-miR-4736, hsa-miR-125a-3p, hsa-miR-7855-5p, hsa-miR-92b-3p, hsa-miR-4652-3p, hsa-miR-4279, hsa-miR-26b-5p, hsa-miR-1184, hsa-miR-4430, hsa-miR-106a-5p, hsa-miR-6884-5p, hsa-miR-3664-5p, hsa-miR-6787-3p, hsa-miR-367-5p, hsa-miR-324-3p, hsa-miR-5589-5p, hsa-miR-4770, hsa-miR-137-3p, hsa-miR-876-3p, hsa-miR-3605-5p, hsa-miR-202-3p, hsa-miR-664a-5p,
hsa-miR-215-5p, hsa-miR-6734-5p, hsa-miR-98-5p, hsa-miR-6764-5p, hsa-miR-2392, hsa-miR-19a-3p, hsa-miR-431-5p, hsa-miR-4755-3p, hsa-miR-7703, hsa-miR-6735-5p, hsa-miR-4668-3p, hsa-miR-1180-5p, hsa-miR-6734-3p, hsa-miR-20b-5p, hsa-miR-3184-5p, hsa-miR-4311, hsa-miR-552-3p, hsa-miR-1264, hsa-miR-4266, hsa-miR-34a-5p, hsa-miR-5010-3p, hsa-miR-4482-5p, hsa-miR-6501-5p, hsa-miR-5683, hsa-miR-4695-5p,
hsa-miR-106b-5p, hsa-miR-92a-3p, hsa-miR-616-5p, hsa-miR-372-5p, hsa-miR-6894-5p, hsa-miR-148a-5p, hsa-miR-1-3p, hsa-miR-19b-3p, hsa-miR-3155b, hsa-miR-3153, hsa-miR-595, hsa-miR-4726-3p, hsa-miR-1915-3p, hsa-miR-155-5p, hsa-miR-3672, hsa-miR-33a-3p, hsa-miR-1914-3p, hsa-miR-3926, hsa-miR-193b-3p, hsa-miR-218-5p, hsa-miR-6727-3p, hsa-miR-6865-3p, hsa-miR-4500, hsa-miR-501-5p, hsa-miR-876-5p,
hsa-miR-548s, hsa-miR-129-5p, hsa-miR-7114-3p, hsa-miR-3155a, hsa-miR-373-5p, hsa-miR-323a-5p, hsa-miR-143-3p, hsa-miR-7162-3p, hsa-miR-6829-3p, hsa-miR-6738-5p, hsa-miR-3126-3p, hsa-miR-1470, hsa-miR-1912-3p, hsa-miR-146a-5p, hsa-miR-500a-5p, hsa-miR-1202, hsa-miR-452-3p, hsa-miR-4458, hsa-miR-619-5p, hsa-miR-122-5p, hsa-miR-1205, hsa-miR-3190-5p, hsa-miR-1295b-5p, hsa-miR-548ah-5p, hsa-miR-6808-5p,
hsa-miR-4478, hsa-miR-93-5p, hsa-miR-3652, hsa-miR-6088, hsa-let-7f-5p, hsa-miR-130b-5p, hsa-miR-4325, hsa-miR-4514, hsa-miR-1228-3p, hsa-miR-6879-3p, hsa-miR-6794-3p, hsa-miR-2115-5p, hsa-miR-504-3p, hsa-miR-744-3p, hsa-miR-216b-5p, hsa-miR-3158-5p, hsa-let-7e-5p, hsa-miR-1304-3p, hsa-miR-150-5p, hsa-miR-4740-3p, hsa-miR-6888-3p, hsa-miR-3929, hsa-miR-6504-5p, hsa-let-7c-5p, hsa-miR-3194-3p,
hsa-miR-6511b-5p, hsa-miR-485-5p, hsa-miR-3186-5p, hsa-miR-4639-3p, hsa-miR-363-3p, hsa-miR-5194, hsa-miR-455-3p, hsa-miR-140-3p, hsa-miR-627-3p, hsa-miR-6782-5p

microRNA set: negative regulation of type I interferon-mediated signaling pathway (GO:0060339)
